Organism: Homo sapiens
Source: LncTarD

Positively regulated targets (1):
- NDRG1 (N-myc downstream regulated 1): Breast cancer, transcriptional regulation, cell invasion(-); PMID 30497328

Regulator (lncRNA or gene): NDRG1-ot1
